# Taenia tecta, ventral part, layer 3

Organism: Mus musculus (genes given as human orthologs)
Source: Harmonizome dataset Allen Brain Atlas Adult Mouse Brain Tissue Gene Expression Profiles
Set type: tissue
Association: gene-tissue associations by differential expression of gene across tissues
Measurement: gene expression by in situ hybridization

High expression (702):
ZFR ZFP90 WNT7B CHST1 IL18 KRT15 MMP7 SOCS3 COPS7A LIPT1 TEAD4 XPC FAM3C CS GALNT4 DPYS TENM4 PRG3 DERL3 IRAG2 ISM1 SLC60A1 SEC61A2 SLC30A10 SH3TC1
MAS1 KLHL29 OR10W1 ADAMTS18 UBE2K GNPDA2 C17orf58 COL4A2 HSH2D LOC646862 SERPINE1 GPAT2 OR10A2 THAP7 PCMTD1 CRTAC1 PDGFC LDLRAD4 KCTD20 VSTM2B GTPBP2 PTPRG DNAH7 MS4A3 STXBP2
BARD1 KNG1 ZIC5 RNF224 LRRC63 SLITRK4 PPP1R21 MTMR6 NDST4 ARPC3 RIOX2 MARCHF6 B3GAT1 HOMER2 WDR37 CHD1L LRRN4 TPP2 TBC1D10C NARS2 PFKL PDE4A RALA PXMP4 ABHD12
TEDC1 RPP40 GPR65 CETN2 UBR3 MPDZ NAB1 IDH3A C1QTNF4 ARK2C HES1 SNAPC2 FIS1 TMPRSS11F NSUN6 TBX2 GRIA3 NECTIN1 PCK1 ENDOU RCVRN DPP4 XDH SOX30 NVL
XPNPEP1 CDC42SE1 VCPKMT PON3 CNTROB ZDHHC13 RAPGEF6 KIFAP3 TUBGCP4 TMEM181 ARPC1A DLG3 BRK1 SIGIRR ARID3B NAGLU RBM18 SNTA1 PRDM4 DCT FAM91A1 EPOR FOXR2 GKN1 XKR4
CTTNBP2NL YBX1 MBTPS2 ZC2HC1A OR1I1 AQP11 ALDH3A1 METTL5 YRDC ACTR2 GINS1 UBE2D3 IL1R2 TSPAN31 CBL CINP RTN4 ST8SIA5 CEP95 MAP3K10 RAB39B LOC102288414 ARMC8 FBXO34 ME3
SRPK1 RASAL2 PLEKHA2 OR1Q1 WBP2NL CRISP2 GFER NEGR1 ASB7 AZIN1 EPN2 KBTBD12 ATP10B TMEM240 SAP30BP EIF4G3 METTL9 EFNA4 LRATD1 CAPG CHAF1A TOR1A NMT2 FAM174C CCNJ
FBLN2 TMEM9B BRME1 ANKRD28 CRMP1 OCIAD2 GAREM1 SLC25A21 DYRK1A TMTC3 TMEM217 CYCS GTF2H1 STOM ZFP30 TESMIN KANSL1L FOXRED2 COG3 CSGALNACT1 NCKAP1 TMEM61 FGF8 ZNF729 SLC22A14
GPRC5A PRKCA LMCD1 FGD1 CAP1 CDH16 CNIH2 IL34 TIPE1 NUMBL ZNF513 PTP4A1 TMEM121 RAB5IF MED13L UBQLN4 DNAJB11 RCE1 HUS1 HTATIP2 FTH1 NTNG2 GNG4 STMN1 FAM13C
FUBP3 ZSCAN12 CLEC7A PDSS2 FOSL2 PRICKLE2 PHKA2 RBM7 SLC26A3 COX15 SIRPB1 SLC2A8 THOP1 PALM3 STARD5 GNAI1 SETDB2 IGSF21 GUF1 FBXL19 P2RY10 KTI12 TSLIG3B OTOL1 ACOT4
PRKCG CGREF1 MMP21 TANGO2 RHOU WDR41 MATN2 IL5RA SRGAP3 SPEG TMEFF1 TMEM40 SIGLEC1 LMOD3 CDH9 RASA2 ARHGEF7 IQCE GP6 SIM1 VAMP2 RAB5A TAOK3 IGDCC3 CPSF1
GPR15 MTA2 ALDH1B1 RASL10A FCHO1 ARHGDIA ABCC6 DHFR C16orf46 LGR6 YPEL1 MMS22L ZMYND11 IL5 ZBED5 PROM2 SLITRK1 NUDT11 VIPR1 COL6A6 RAMP1 ACTG1 IRGC ABR FAM216A
LYZL4 NDUFC2 RASGEF1B GRIN1 TXN2 AFG2A TDP1 ZFP3 ATP6V1E1 PTGES GRIK3 HTR2C DCUN1D3 SMIM5 OLFM1 ATP5MF-PTCD1 QTGAL POLA1 TMEM161B PIK3R2 NEU2 CCDC73 EHMT1 PPP1R1A NRROS
BBS10 MED10 SVBP MYL1 CDHR1 CTDSPL AVIL SMG5 UGT1A1 RTN1 BRINP2 PCP4 PPP1R3C TBX6 PLEKHM3 IKZF3 DAPP1 RARB R3HDM1 HSD11B1 TSHR CDK17 CORT PDE4DIP HACE1
TMEM17 MS4A2 PHF13 MAN1C1 PNMA2 CCDC158 PLXNA3 GALC HOOK1 CCL5 C1QTNF3 ZNF839 MRPL40 GRIN2B RIMS4 TUSC2 MLLT11 TNKS2 LYAR TBC1D8B VHL IPO13 VSIG2 ZC2HC1B SLC9A9
PIK3C2G SULT2B1 LDLRAD3 ZNHIT2 BCL11A WNT8A GSTCD NLRP3 METTL23 ARL13A LANCL2 ARF3 CAMK2D RNF113A UBE2G2 STRA13 ROM1 PWP1 MN1 ZNF319 FAM163B HAO2 DPP3 CXCR4 FHL2
SH3GLB2 FAM81A EMP1 DDN NCOR1 DXO ACTL6A TEX22 LZTR1 DSC2 ZNF365 ZNF14 DUSP2 STX2 RXRG BRAP CIMAP1C HCAR2 HOXA10 STEEP1 ITPKC CCT6B SLFNL1 RPS19BP1 CHN1
PKP4 AQP8 NAA60 CCDC9B ZNF436 SYDE2 CASR IPO5 EVC CCDC122 CACNA2D1 MAGEH1 CZIB HDGFL2 ARHGAP32 IMP4 SBNO1 PTN LRRC8D SALL1 NR0B2 RNPS1 ZPR1 SLTM B3GALT2
MYSM1 ADGRL1 RAP2B GAS2L1 GCM2 RTL3 OCEL1 ARL14 TNFSF13B ANKRD1 TSN PTP4A3 LYPD4 FBXW9 CD14 NUP93 PSMA8 INSM1 RPA3 TIPIN PAPSS1 MED22 NPC1L1 UBA7 PPP1R12A
KCTD19 KANK3 ATRIP TRAPPC2 FBXO48 SNCA BCR OTX1 CEBPE ATP6V1A XPO5 SLC37A1 C1orf162 MKRN2OS TRAF1 ALOX12 AFM HIVEP3 CDK18 LRRC2 TTC9B GABRR1 HSPA1L NXPE4 RPRD1A
NAV1 BAIAP2L2 P4HA1 ORAI2 HSCB YTHDF2 ICA1 MKRN3 KLHL10 FBXL6 RRP15 STYXL2 SH3PXD2A OSBPL8 LACTB2 TMEM245 SLC35D4 SCN10A GASK1B PCSK5 CXXC1 DUSP14 MRPS23 TMEM63C CBX5
PPP1R18 SRARP TCF3 SERPINA12 DPY19L1 PELI1 CREG2 LRP12 ACOT1 CFP ETF1 TAFA2 MTIF3 STOX1 YTHDF1 TBCB TRAT1 MAT2B ACAP2 PHYHIPL TMEM168 CLEC1A TNFRSF13C NELL2 PPM1E
PCDH8 RMND5B INCA1 SHC2 CD4 DECR2 DENND4A STX17 ZNF778 FGFBP1 ZKSCAN5 SRR XK EMC3 FIGLA TPGS2 ZBTB40 EMC2 KIAA1217 PCDHGC5 ABI1 ZNF469 FEZ1 GREM2 PIN1
NECAB3 HOXC10 LCOR PPP1CA B4GALNT2 KRT12 TMEM175 COL5A2 CNTN1 STK32B PCCA NHP2 SQOR ABHD16A ABCG2 CCDC27 GPBP1L1 SCML4 DNAJA4 DLGAP2 ADNP ATP2B1 MAP2K2 EIF6 PTPRJ
PRKAG2 JAML USP21 ORMDL1 UNC13B TYK2 MICU1 AARSD1 PLPPR4 KCNJ6 HNRNPR FANCD2 TMTC2 GCNT1 GSE1 PADI1 NTPCR ORC5 PIK3C3 OR1L6 HEATR1 NETO1 SEC63 PCBD2 PBX3
CETN3 GPATCH1 MIB1 CSNK2A1 SYTL4 LTO1 KDM8 EPHX3 TMEM132D BSDC1 C19orf53 SLC67A2 UNC13A DYM DEPDC7 DHH ERLIN1 RAMP2 CCDC185 RFX3 GOLGA4 PTX3 GNB1 CCN3 EGR4
WDR26 EFNA3 TRANK1 SLF1 SNX7 TEX12 ZNF846 LARGE2 SIX1 PTK6 SLC15A5 FABP4 SLC38A11 EIPR1 SLC5A11 ZNF143 CD247 RAD50 PRDM15 TRIM9 RAB22A BTBD3 SLA JMJD8 TRPM5
NCSTN RAB44 TOX3 CNOT6L BTRC S100A5 SORT1 RWDD4 FILIP1L TRPS1 SUPT6H RNASE1 CNPY1 PTGS2 CPNE3 DYNLL1 HS2ST1 IRF4 MAFF INHBA SIRPA FZD10 CCN1 CYB561D1 ADGRB1
LACC1 CXCR2

Low expression (849):
FNTB, LOXL2, IDO1, PEPD, COQ6, BHLHA9, SPA17, EPHA1, TNS2, SLC22A8, TRIM72, HDDC3, TRMT10B, POLI, POGLUT1, RPGRIP1L, UNC119B, FSTL3, NFIC, RAB8A, OFD1, TERF2IP, VCAM1, KREMEN2, DUSP12,
URB2, FZD9, ITPRID1, NUMA1, KIZ, SFXN4, ADAP2, RDM1, HERC6, PFKFB1, SLC11A1, CLDN14, OPN4, GHSR, BTBD2, ALDOC, CBLN1, SPMIP8, PGM3, CROT, SIAE, ASPH, RAD21, TMC3, GLB1,
NRN1L, AMTN, MICU2, PDILT, METTL24, RSPH14, DPPA5, ZHX3, CYTL1, ANGPTL1, CLASP1, OTX2, TBC1D31, CCDC82, BDH2, DBP, APAF1, NQO2, TKFC, MINAR2, SSTR5, HELB, NAT2, IFITM5, XKR8,
EGFLAM, SNX27, FAM228B, ITPR2, ARSK, PGR, FGF1, NUDT5, STARD10, KCNMB2, CFAP157, PARD3B, ATP1A4, ANXA10, SCAMP1, RCBTB1, CCDC13, PRAM1, LYSET, MYL9, LEPR, KCNJ14, ACLY, C2CD4A, EGFL8,
PLCB2, TMEM263, ITPRIP, CFAP52, PSMF1, ZNF358, BTBD9, PIGZ, APOBR, ACOX2, ECI2, NAA50, AKAP12, RIMKLB, UNCX, TNS3, CHIT1, ZNF711, RNASE6, TPCN1, HES6, RPL27, UTP14C, PARD6A, LYZ,
TMC6, BIRC7, BANF2, CDKN1B, ADAM32, MME, SLAIN1, ZNHIT6, CHRNA1, GCGR, CATSPER2, MID1IP1, CFAP100, SH2B2, RGCC, ACADVL, TRAF2, GUCA2A, PTPMT1, SYCE3, TSSK3, M6PR, AP1S2, CYP4A22, ALKBH2,
TEN1, MYO6, ZNF326, PKIB, PTPRB, PMEL, OCLN, TIPARP, MYRF, CLCN6, GOLIM4, FNDC3A, S100A13, PIM3, PKLR, ACADL, ZNF274, SOCS4, LRRC75B, IL12B, IL6ST, TIMM17B, EPHB2, MAP3K6, FAN1,
NSL1, SLC35A4, ST6GALNAC3, SAMD11, C5AR1, EMB, KLRD1, MRPL54, WDR59, SPG7, PDCD2, ANK1, CABLES1, F2R, MYLK3, DOCK7, ZMAT1, ZMYM1, NHEJ1, ACKR4, NOTUM, TRADD, ELOVL1, RAB9B, MRM1,
ZNF605, GPR84, UGDH, DAP3, PTCHD3, GPN1, UTP11, ALKBH5, NADK2, LTBP3, CLK1, LOC100129361, SLC16A1, PLCB4, IL9R, MFAP5, TMEM71, FASTKD1, SOX21, ESPNL, DNAJC12, WTAP, FLNB, GATA3, ABCC2,
INPP5E, CDH22, SPAG8, KIF6, EDEM2, CLIC6, EPHB3, EIF3F, AOAH, ACE, ARHGEF40, TSC22D4, BDKRB1, PRAG1, CFH, SYVN1, CSAD, CDH20, FBXL9P, ZNF8, RARRES1, GSKIP, RGS10, CREBRF, SPAG4,
ACSM5, NEURL3, ACACA, SPRYD7, JMJD6, OR7A17, PPP2R1B, SLC35E4, GTF2A1L, RBMS3, PTTG1, CEP55, TLCD2, SFTPD, PYGB, TRPA1, ZSWIM8, SMG6, PDCD1, DLL4, CAVIN1, BCL2L14, TATDN2, SH2D3C, EHMT2,
PRR5L, MYO7A, MAEA, SEPTIN3, GZMK, CSGALNACT2, DCPS, EDNRA, P2RX4, ECHS1, PLCD1, TYW1, SLCO4A1, GGCT, DENND1B, DCTN1, ADCY7, CHRAC1, PQBP1, FAM89A, STYK1, RIMS3, SNRNP25, RHCG, H1-6,
LMTK3, HMGCL, MRPL22, C17orf67, TRIM16, VAV2, TEAD1, TRAPPC4, MRPL47, GRB10, GAREM2, R3HDML, ZNHIT1, BAZ2B, HUWE1, TJP2, PRKAA1, RHOBTB1, TRMT112, JAG1, PIWIL4, TMEM154, NTF3, VARS2, TMEM208,
DDX51, DVL3, C2CD2, HIPK4, SCEL, CSTB, KLHDC10, C2CD3, MBD1, MTUS1, CD55, ANKRD55, FBN2, IL7R, WHRN, TIMP4, AMDHD1, RAB43, SOAT1, DCST1, ZBTB44, ASB1, GRIA4, DNAJC1, CASP7,
MED12, ZCWPW1, ESYT1, PRSS35, SPAG9, ITPKB, SAMD10, SLAIN2, VDR, AIFM2, ICAM2, TPST1, SLC7A10, FBXL21P, PCDHGC4, UBXN1, ADAMTS4, DGCR2, FRMPD1, WDR89, SLC35G2, AMY2B, CLEC6A, SSC4D, RGL2,
RPS6, CDNF, NSMCE3, SCFD2, ALS2CL, FLII, KAZALD1, CRIPT, MTSS2, AGXT2, GNAT3, INKA1, ADIPOR2, SLC16A12, TBCD, DSN1, IQCF5, GLUD1, UGT2A2, BCAM, ANKRD16, ITGB4, KCTD18, HDAC1, ECI1,
ADGRV1, XAF1, ATP1B3, PTPDC1, PNPLA7, RORA, PGCKA1, OLIG3, MTA3, GANC, DLX5, THBD, GNA13, KRTDAP, RGS17, LIPT2, PELO, DTX3L, FDXACB1, SQLE, GPLD1, SPTLC3, PTGER3, DMRTA1, EML4,
HEATR5B, LGMN, FOXO4, IL12A, SACK1A, AOC2, SAMM50, PMCH, MPC1, ARTN, FGFBP3, XIAP, SCGN, GPR62, OR51B6, LRRK1, POFUT1, ERCC6L2, MGAT2, PPP1R13B, FGF9, HSPA4L, ZCCHC2, NREP, MEX3A,
LXN, KCNG4, CCDC171, RIMKLA, MRPL13, LRFN5, MB21D2, UFD1, BKGD, HUS1B, ALDH1A1, PLCXD2, ZFHX4, TRIOBP, NRSN1, P2RY13, CNNM2, CYP2J2, COLGALT2, EML3, GPKOW, ARRDC1, CYP4A11, WWTR1, BST1,
THAP12, CRAMP1, PLTP, DYNLT1, DAZ2, KHNYN, TAF4B, HTRA2, MAN2A1, RSAD2, IL10RA, PGP, KICS2, CFDP1, BEND3, PSMA6, PNPLA6, DENND6A, TRAPPC3, CA5A, SP1, DGLUCY, RAD51, FGGY, SRGAP2,
UPP1, PSD4, STRC, RPL26, FBXO46, OPA3, FCRL1, FAM167B, RPS8, PHGDH, SPATS2L, UCP3, CASTOR2, TXNDC8, OXLD1, HOXD3, UBFD1, DTL, LOC100652824, OSBPL9, TRIM17, TTC21A, SLC2A5, LMNTD2, COPRS,
RPF1, LAMA1, MYADML2, TMEM177, E2F3, TCAIM, ZNF175, MS4A5, ATP13A5, PGAP6, FAM120B, MTSS1, GSDMD, YARS1, DMTN, KIF13B, PRMT2IP, FAM167A, CYP8B1, OR4C3, FAM149A, COP1, IGFALS, ABCB4, NUP37,
CRYBB1, ATMIN, CCR7, CLK3, KCNRG, INPP5D, BBS2, MAP7D2, AGTR2, RASSF8, DIS3, BRD7, IWS1, PRSS33, SLC6A16, ST8SIA6, SLC29A4, NEK3, SALL2, AMPD2, CDKL1, SLC9D1, MAST1, APBA1, MRGPRX2,
MSGN1, KCNJ12, NDUFS1, LSAMP, INTS3, SFXN5, ZNF717, UGT1A4, ZNF559-ZNF177, SLC10A6, TRMT2B, PIGM, NOL7, CDCA4, IGDCC4, OVGP1, DDX60, CD93, CASQ1, PALLD, PLEKHA8, KCNJ10, PLSCR3, REN, SRCAP,
ADAMTS14, ETFRF1, TAF1C, DNPEP, G6PD, MAP2K4, FAM107B, CCDC54, CCBE1, TULP1, TEX13A, STAG3, MCC, PTPRCAP, KLHL42, ODF1, PHLDB1, CBY3, NOTCH3, EMP2, MSN, DNM3, NPRL3, PTRHD1, ACKR3,
ZKSCAN2, CYBC1, GLRA4, DNALI1, SPTA1, DPEP2, ABCC4, ZC3H12C, POPDC1, CDK5RAP2, CHCHD7, SLC60A2, PRSS36, UBE2W, DIXDC1, ALOX12B, GREB1, TMED1, RRAGB, FOXJ1, EID2, RPH3AL, RAD1, ANGPTL2, TRIM56,
TCAP, SLC1A6, FOXO3, PPP6R1, SCN9A, ATG2A, PITX2, TSPYL4, CTSC, SAMD15, BLOC1S5, RUSC2, COL1A1, HGD, ARL14EPL, TSC1, CLMN, CAPN2, ITIH4, SLC25A33, RTEL1, ADGRG3, SPATC1, PIEZO1, ESAM,
KCNA2, NAT9, POLD4, GJC3, PRR32, NUPR2, ELOA, ARAP3, CDH7, GRM1, ITM2B, SCX, GDI2, OR2B11, CFAP57, SMC2, TIPRL, TRIM71, SLC24A1, ARMH1, ESRRB, HCCS, CHDH, CXCR6, IDI1,
DRG2, PNKD, GTPBP8, COLGALT1, MCM5, STK39, GPR37L1, CWC22, TEDC2, PLCD4, IL33, NSG1, HHIPL2, LAMB3, LRRC56, LY75, MARCHF3, AIFM1, IL1R1, UBN2, TRIM38, LNPK, CASP8, RNF212, PPARG,
XPO4, ARPC5L, HJURP, CHCHD2, AEN, GADD45A, BCKDHB, EDEM3, EPHA8, HSPD1, OR1S1, RHPN2, WDR64, OR51E1, TRPV2, KATNIP, SPATS1, SFMBT1, OLA1, ICE2, FLYWCH2, ZFP36L1, SEC16A, FGF20, PATL1,
ZAR1, GALE, TPRKB, SAXO6, ETNPPL, HADHA, POLA2, RRM1, DNAJC17, TIMM8B, TMEM232, SCG3, CNOT9, EID1, CNMD, GPR174, DPF3, MLPH, HMGCLL1, RAMP3, ALDH5A1, MPHOSPH6, CENPL, ITGA6, INSR,
GAS2, TCF20, MAPRE3, CTSB, SH3D19, MYLK4, ACSL3, CISD3, CRYBG1, ABRAXAS2, RPS4Y1, ZNF438, NSRP1, MTRR, ZCCHC7, PALM2AKAP2, RASSF4, RPA2, AMIGO3, SLC2A2, MECP2, METTL21C, SMARCAL1, TTI2, ERO1A,
ELOVL2, PHF1, PHAF1, ORC2, CA5B, CNNM3, RDX, FABP2, ASXL1, RGS16, GAB2, GMPR2, LUZP2, VWF, NDST2, KIFC3, SPIRE2, MANEA, PLXDC1, CDH1, RPL10, OR51S1, ELAVL3, ADPRHL1, IRX3,
NAA30, UBQLNL, NDUFB7, PPP1R14A, USP5, CD63, AKAP7, CNIH1, COL15A1, HSP90B1, HOATZ, BEND6, NUDT12, PCNP, YJU2, TBC1D1, CFAP45, SRP19, TCEAL9, MVB12B, BGN, AIRIM, MAP1B, FBXO40
